Organism: Caenorhabditis elegans
Source: Gene Ontology annotations
Aspect: biological process
Evidence codes: IEA electronic annotation

Genes annotated directly (1):
- odd-2 (Protein odd-skipped-related 2): involved in, IEA

GO term: appendage segmentation
Division of an appendage, an organ or part that is attached to the main body of an organism, into a series of semi-repetitive parts or segments. Most arthropod appendages, such as the legs and antennae, are visibly segmented.
Identifier: GO:0035285
Parent terms: is a segmentation; part of appendage morphogenesis
